GO term: mitochondrial crista
Species: Drosophila melanogaster
Database: Gene Ontology annotations
Description: Any of the inward folds of the mitochondrial inner membrane. Their number, extent, and shape differ in mitochondria from different tissues and organisms. They appear to be devices for increasing the surface area of the mitochondrial inner membrane, where the enzymes of electron transport and oxidative phosphorylation are found. Their shape can vary with the respiratory state of the mitochondria.
Identifier: GO:0030061
Synonyms: mitochondrial cristae
Parent terms: is a cellular anatomical structure; part of mitochondrial inner membrane
Aspect: cellular component
Evidence codes: IMP mutant phenotype; ISS sequence or structural similarity

Genes annotated directly (4):
- CG14744 (uncharacterized protein): located in, ISS
- COX4 (Cytochrome c oxidase subunit 4): located in, IMP PMID:31746672
- Opa1 (Optic atrophy 1): located in, ISS
- OXA1L (OXA1L mitochondrial inner membrane protein): located in, IMP PMID:31746672
